Transcription factor: BARX2 (BARX homeobox 2)
Species: Homo sapiens
Database: ChEA3, Enrichr query co-occurrence library
Content: the 300 genes that most often appear with the factor in gene lists submitted for enrichment analysis

Co-occurring genes (299):
PTP4A3, DLEC1, AURKB, BHLHE40, PXDN, MAFB, TINAGL1, CELSR1, MRTFA, GATA3, SOX9, PITX1, CSTB, KLF4, IGFBP3, FOXC1, CXCL10, FOS, MECOM, FGFR2, NCOA3, SGK1, OSER1, ANK1, FOXA1,
MSX2, HOOK2, THBS1, VSIG2, ATF3, EYA2, LPAR1, EGLN3, NR4A2, FOXQ1, HOOK1, BMP7, PLPPR3, EGR3, CA2, CEBPA, KCNMA1, NFIA, GRHL3, LRIG1, EPAS1, CHEK2, TFAP2A, EGR1, GJB2,
LOXL2, SLC6A2, DDIT4, ZBTB16, SERPINB8, LMX1B, RUNX1, CACNA1A, TMEM45B, PRDM1, MAF, PAX9, KLF5, MGLL, SFRP1, IRX5, NDRG1, IGFBP5, DUSP4, WNT7B, HHAT, FZD9, IRX3, CASZ1, ALDH1A3,
LAMC2, PCDHGA5, KRT15, CDKN1A, GRHL2, SULF2, NAV2, SOX6, TNC, ESR1, CPM, NPPC, FGFR3, MEIS1, BCL11B, NTRK2, PROX1, HOPX, PHLDA1, BCL6, DUSP6, C1QTNF1, EHF, OVOL1, FHL2,
DSP, LYPD6B, WNT4, CXXC1, BCL11A, LGALSL, COBL, THRB, CYP1B1, LGALS3, GPRC5A, KIF26B, CYP26B1, CCN1, FOSL2, FGFR1, INHBB, LGALS12, TBX3, TENM4, GATD3, ETS1, COL12A1, PITX2, TFAP2C,
PCDH7, TACSTD2, EGR2, PAEP, RORA, NPRL3, ELF3, PRKCSH, ADRA2A, CD44, KRT19, CREB3L1, MYH7B, FST, SERPINE2, ID1, NFIB, FABP5P1, ARID5B, EGFR, WWC1, GATA6, CDH19, REXO2, COL1A1,
GDF15, CCN2, LCN2, S100A9, MLF2, NR2F2, DUSP5, ESRRG, EFNB2, MYB, EFNA5, BTG2, DLX2, ID3, CCND1, ADAMTS15, CXCL14, GALNT6, EN1, MEIS2, ADAM12, STC2, EPHB3, IGFBP4, SGK3,
NELL2, RET, IRX2, CLDN4, FGFBP1, FOSB, SIM2, NPNT, FLI1, ABTB3, ITGB4, TGFBI, FBXO32, MME, SOCS3, JUN, PPARG, SOX4, TFCP2L1, TMPRSS2, ALX4, SLPI, SEMA3C, TFAP2B, PTGS2,
FLRT2, MYC, DSC3, PBX1, LEF1, MELTF, CXCL12, CITED2, DLX3, KRT18, ONECUT2, PMAIP1, KRT80, ALDH1A2, NT5E, GADD45G, VDR, SH3RF2, NR5A2, COL5A1, MMP9, AQP3, CCND2, XDH, KLF9,
SFRP2, TRIM29, WNK2, NR4A1, DNPEP, CRABP2, EMP1, KCNK1, ENC1, IER3, NFATC1, CD9, CDKN2B, PCDHB16, LRATD1, MYO5B, TBX15, PTN, PDZRN3, KLF6, EBF2, IQGAP2, PFKFB3, CPA4, INHBA,
ABLIM1, JUNB, RGMA, FZR1, TIMP3, TBX1, CHD6, SLC7A11, SOX2, RUNX2, ZBTB7C, DDR2, PKP1, LHX2, TWIST1, BMP2, SULF1, EBF3, CDH15, ZFHX3, CRLF1, FADS1, ETV5, IRF6, PRR15,
ABCC3, PLXNA2, ASS1, DPP4, PPARGC1A, IRX1, GDNF, SERPINE1, PDGFB, DHRS3, MSX1, SPON1, GATA4, PSAT1, TGM2, NTN1, EDN1, DPYSL2, GJA1, ARL4C, GADD45B, FMO4, SMOC2, ADRB2
